# cardiac myofibril assembly

Organism: Mus musculus
Source: Gene Ontology annotations
Aspect: biological process
Evidence codes: IBA biological aspect of ancestor; IEA electronic annotation; IGI genetic interaction; IMP mutant phenotype; ISO sequence orthology; ISS sequence or structural similarity

The process whose specific outcome is the progression of the cardiac myofibril over time, from its formation to the mature structure. A cardiac myofibril is a myofibril specific to cardiac muscle cells.

Genes annotated directly (13):
- Actc1 (actin, alpha, cardiac muscle 1): acts upstream of or within, IMP PMID:9114002
- Adprhl1 (ADP-ribosylhydrolase like 1): involved in, ISS
- Cavin4 (caveolae associated 4): acts upstream of or within, ISO PMID:18332105
- Csrp3 (cysteine and glycine-rich protein 3): involved in, IMP PMID:12507422
- Fhod3 (formin homology 2 domain containing 3): acts upstream of or within, IMP (occurs in heart) PMID:23213483 | involved in, IBA
- Myh10 (myosin, heavy polypeptide 10, non-muscle): acts upstream of or within, IMP (occurs in cardiac muscle cell; occurs in heart) PMID:9356462
- Myl2 (myosin, light polypeptide 2, regulatory, cardiac, slow): acts upstream of or within, IMP PMID:9422794
- Mylk3 (myosin light chain kinase 3): involved in, IBA; ISO
- Pdgfra (platelet derived growth factor receptor, alpha polypeptide): involved in, IGI with Pdgfrb PMID:11239463; IEA
- Pdgfrb (platelet derived growth factor receptor, beta polypeptide): involved in, IGI with Pdgfra PMID:11239463; IEA
- Srf (serum response factor): acts upstream of or within, IMP (occurs in embryo) PMID:15569937
- Tcap (titin-cap): involved in, IBA; IEA; ISO
- Ttn (titin): acts upstream of or within, IMP (occurs in heart) PMID:16702235 | involved in, IEA; ISO

Further genes annotated to more specific terms (4):
- Nebl (nebulette)
- Nkx2-5 (NK2 homeobox 5)
- Nrap (nebulin-related anchoring protein)
- Prox1 (prospero homeobox 1)

Identifier: GO:0055003
Synonyms: cardiac myofibril development; cardiac myofibril morphogenesis
Parent terms: is a myofibril assembly; part of cardiac muscle cell development
Child terms with annotated genes: ventricular cardiac myofibril assembly (2); cardiac muscle thin filament assembly (2)
